# testis (part 7 of 12)

Organism: Mus musculus
Source: Alliance of Genome Resources curated wild-type expression
Aspect: anatomical structure

Genes expressed here, continued:
- Rnf10: (TS28, knock-in reporter) PMID:24194600
- Smarce1: (TS23, RNA in situ)
- Supt3: (TS23, RNA in situ)
- Kcnj8 (potassium inwardly-rectifying channel, subfamily J, member 8): (TS21, RNA in situ); (TS21, RNA in situ) PMID:19334288
- L3mbtl1: (TS23, RNA in situ) PMID:21267068
- Trim26: (TS23, RNA in situ)
- Mims2: (TS28, knock-in reporter) PMID:24194600; (TS28, RT-PCR) PMID:30366982
- Dct: (TS28, knock-in reporter) PMID:24194600
- Emc9: (TS28, RT-PCR) PMID:11345588
- Catsperb: (TS28, RT-PCR) PMID:17478420; (TS28, western) PMID:17478420
- Fbxl5: (TS28, RT-PCR) PMID:23135277
- Slc50a1: (TS28, knock-in reporter) PMID:24194600
- Adk: (TS28, RT-PCR)
- C1qa (complement component 1, q subcomponent, alpha polypeptide): (TS20, RNA in situ); (TS28, knock-in reporter) PMID:24194600
- Dpp9: (TS28, knock-in reporter) PMID:24194600
- Prdx2: (TS28, RT-PCR); (TS28, northern) PMID:9714804
- Asb2 (ankyrin repeat and SOCS box-containing 2): (TS28, RT-PCR) PMID:34845242
- Rhobtb1: (TS28, northern) PMID:12426103
- D11Pas74: (TS28, RT-PCR) PMID:12383505
- Bambi: (TS23, RNA in situ); (TS28, knock-in reporter) PMID:24194600
- Tfap4: (TS28, northern) PMID:16924111; (TS28, knock-in reporter) PMID:24194600
- Kirrel2 (kirre like nephrin family adhesion molecule 2): (TS23, RNA in situ) PMID:21267068
- Emb: (TS28, knock-in reporter) PMID:24194600
- Syt15: (TS28, RT-PCR) PMID:12788067
- Pappa2: (TS28, RT-PCR) PMID:21586553
- Slc22a26: (TS28, RT-PCR) PMID:19417012
- H2-K1: (TS28, RT-PCR) PMID:18416856; (TS28, RT-PCR) PMID:15112104
- Lhcgr: (TS21, RT-PCR) PMID:25143354; (TS21, RT-PCR) PMID:9492048; 12 more
- Slc3a1: (TS21, RNA in situ) PMID:19334288; (TS21, RNA in situ)
- Thbs1: (TS23, RNA in situ)
- Actr5: (TS28, knock-in reporter) PMID:24194600
- Lhx1 (LIM homeobox protein 1): (TS22, RT-PCR) PMID:10588871; (TS20, RNA in situ); 7 more
- Kcna1: (TS28, knock-in reporter) PMID:24194600
- Fancc: (TS24, RT-PCR) PMID:10951504; (TS22, RT-PCR) PMID:10951504
- Ppp2r5b: (TS28, northern) PMID:15095873
- Psmg1: (TS22, RNA in situ) PMID:12466854; (TS28, RT-PCR) PMID:12466854; 2 more
- Lama1: (TS20, immunohistochemistry) PMID:9808783; (TS20, RNA in situ); 1 more
- Tst: (TS28, knock-in reporter) PMID:24194600; (TS23, RNA in situ)
- Maf: (TS27, northern) PMID:12381733; (TS21, RNA in situ); 1 more
- Dmrt2: (TS23, RT-PCR) PMID:12609607; (TS23, RNA in situ); 5 more
- Phf21a: (TS23, RNA in situ)
- Itga7: (TS28, RT-PCR)
- Mrps18b: (TS28, RT-PCR) PMID:32987154
- Zfp661: (TS23, RNA in situ)
- Tcf25: (TS23, RNA in situ)
- Hmgb2: (TS23, RNA in situ)
- Rxfp2 (relaxin/insulin-like family peptide receptor 2): (TS28, RT-PCR) PMID:15256493; (TS28, RT-PCR) PMID:11353515; 2 more
- Cfap298: (TS22, RNA in situ) PMID:12466854; (TS28, RT-PCR) PMID:12466854
- Cdh23: (TS28, RT-PCR) PMID:11138008
- Sco1: (TS28, northern) PMID:20864674
- Pcsk4: (TS28, knock-in reporter) PMID:24194600; (TS28, RT-PCR) PMID:16163737
- Tox: (TS28, knock-in reporter) PMID:24194600
- Liat1: (TS28, knock-in reporter) PMID:24194600
- Trim61 (tripartite motif-containing 61): (TS23, RNA in situ)
- Itga4: (TS28, RT-PCR); (TS23, RNA in situ) PMID:8522070; 2 more
- Cstb: (TS28, RT-PCR) PMID:12466854; (TS22, RNA in situ) PMID:12466854
- Rptor: (TS28, knock-in reporter) PMID:24194600
- St6galnac2: (TS28, RT-PCR) PMID:10381338
- Wdr7: (TS28, RT-PCR) PMID:26391954
- Zim1: (TS23, RNA in situ); (TS27, RT-PCR) PMID:10196374; 2 more
- Zfp688: (TS23, RNA in situ)
- Tcaim: (TS28, knock-in reporter) PMID:24194600
- Mir194-1: (TS28, RT-PCR) PMID:17597072
- Eef1b2: (TS27, RT-PCR) PMID:24589776; (TS28, RT-PCR) PMID:24589776
- Ccr5: (TS28, RT-PCR)
- Ccl26 (C-C motif chemokine ligand 26): (TS28, knock-in reporter) PMID:24194600
- Anapc13: (TS28, knock-in reporter) PMID:24194600
- Mtnr1a: (TS28, RT-PCR)
- 3110009M11Rik: (TS28, northern) PMID:11247670
- Ankmy2: (TS28, western) PMID:25077969
- Dok2: (TS28, western) PMID:10428862
- Cabp5: (TS28, knock-in reporter) PMID:24194600
- Vamp3: (TS21, immunohistochemistry) PMID:18321981
- Map4k4 (mitogen-activated protein kinase kinase kinase kinase 4): (TS28, northern) PMID:9135144
- Zmym5: (TS23, RNA in situ)
- Socs2: (TS28, northern) PMID:11401434
- Prokr1: (TS28, knock-in reporter) PMID:24194600; (TS28, RT-PCR) PMID:12746324
- Rbms3: (TS28, RT-PCR) PMID:22372950
- Runx3: (TS23, RNA in situ); (TS28, knock-in reporter) PMID:24194600; 1 more
- F10: (TS28, knock-in reporter) PMID:24194600
- Rnf6: (TS23, RNA in situ)
- Cebpb: (TS23, RNA in situ); (TS21, RT-PCR) PMID:20962249
- Atg9b: (TS28, knock-in reporter) PMID:24194600
- Map3k21: (TS20, RT-PCR) PMID:19864314; (TS21, RT-PCR) PMID:19864314
- Mir130a: (TS28, northern) PMID:19582148
- Spata32: (TS28, RT-PCR) PMID:18621766; (TS28, northern) PMID:18621766; 1 more
- Agtr1a: (TS28, northern) PMID:8074205; (TS28, RT-PCR) PMID:8074205
- Abcd1: (TS23, RNA in situ); (TS28, northern) PMID:10504404
- Srcin1: (TS28, knock-in reporter) PMID:24194600
- Maml3: (TS23, RNA in situ)
- Sox2: (TS21, RT-PCR) PMID:25142465; (TS21, RT-PCR) PMID:28118982; 10 more
- Chst3: (TS28, RT-PCR); (TS28, knock-in reporter)
- Ndufs1: (TS23, RNA in situ) PMID:21267068; (TS28, knock-in reporter) PMID:24194600
- Tfap2a: (TS23, RT-PCR) PMID:20962249; (TS21, RT-PCR) PMID:20962249
- Hmgb1: (TS28, northern) PMID:8180479; (TS23, RNA in situ)
- Klk1b3: (TS23, RNA in situ)
- Zeb2: (TS23, RNA in situ); (TS21, RT-PCR) PMID:19864314; 4 more
- Mis18a: (TS28, RT-PCR) PMID:12466854
- Slc26a2: (TS28, RT-PCR)
- Rnf5 (ring finger protein 5): (TS23, RNA in situ)
- Adar: (TS28, knock-in reporter) PMID:24194600; (TS28, RT-PCR) PMID:23571754
- Sfpq: (TS28, western) PMID:31299635
- Gdi2: (TS26, northern) PMID:12051830; (TS28, northern) PMID:12051830
- Atg13: (TS28, knock-in reporter) PMID:24194600
- Cul3: (TS28, western) PMID:10500095
- Cyp2c37: (TS28, RT-PCR) PMID:12745259
- Jag2: (TS28, knock-in reporter) PMID:24194600; (TS28, northern) PMID:9315665
- Ros1 (Ros1 proto-oncogene, receptor tyrosine kinase): (TS28, RNase protection) PMID:1638975; (TS28, northern) PMID:1638975
- Milr1: (TS28, knock-in reporter) PMID:24194600
- D11Pas66: (TS28, RT-PCR) PMID:12383505
- Msmb: (TS28, knock-in reporter) PMID:24194600
- Mir202: (TS22, RT-PCR) PMID:41255714; (TS20, RT-PCR) PMID:41255714; 1 more
- Igfl3: (TS28, knock-in reporter) PMID:24194600
- Foxp2: (TS21, RNA in situ); (TS21, RNA in situ) PMID:19334288
- Galnt17: (TS28, knock-in reporter) PMID:24194600
- Scrn2: (TS23, RNA in situ) PMID:21267068
- Slc5a5: (TS28, knock-in reporter) PMID:24194600
- Hs3st3b1 (heparan sulfate (glucosamine) 3-O-sulfotransferase 3B1): (TS21, RNA in situ)
- Ccdc91: (TS20, RNA in situ)
- Krtap11-1: (TS28, RT-PCR) PMID:12466854; (TS22, RNA in situ) PMID:12466854
- Cited1: (TS23, RNA in situ)
- Fam120b: (TS28, northern) PMID:17595322; (TS28, knock-in reporter) PMID:24194600; 1 more
- Wnt7b: (TS20, RNA in situ); (TS21, RNA in situ)
- C1rl (complement component 1, r subcomponent-like): (TS28, knock-in reporter) PMID:24194600
- Map3k4: (TS23, RNA in situ)
- Eif1: (TS28, northern) PMID:12051830; (TS26, northern) PMID:12051830
- Ngb: (TS28, RT-PCR) PMID:27542528
- Mir379: (TS28, RT-PCR) PMID:29337408
- Stk17b: (TS28, RNA in situ) PMID:16517594
- Nol6: (TS28, western) PMID:11895476
- Hace1: (TS28, knock-in reporter) PMID:24194600
- Ginm1: (TS28, knock-in reporter) PMID:24194600
- Jdp2: (TS23, RNA in situ); (TS28, northern) PMID:11231009
- Ecrg4: (TS28, RT-PCR) PMID:21349154
- Sac3d1: (TS28, northern) PMID:18838617
- Ascl1: (TS23, RNA in situ)
- Pon1: (TS28, RT-PCR)
- Sel1l3: (TS21, RT-PCR) PMID:32274496; (TS23, RT-PCR) PMID:32274496; 2 more
- Numbl: (TS28, western) PMID:10551880
- Ptprh: (TS28, western) PMID:19170756
- Dstyk: (TS26, RNA in situ) PMID:17123648; (TS28, northern) PMID:17123648; 1 more
- Plin3: (TS23, RNA in situ)
- Stk35: (TS28, RT-PCR) PMID:29970477; (TS28, northern) PMID:29970477; 1 more
- Mir124a-3: (TS21, RT-PCR) PMID:23946534
- Gps1: (TS28, northern) PMID:15183309
- Sbds: (TS24, RT-PCR) PMID:17332066; (TS28, western) PMID:16914746; 4 more
- Meis3: (TS23, RNA in situ); (TS28, knock-in reporter) PMID:24194600
- Polr2l (polymerase (RNA) II (DNA directed) polypeptide L): (TS23, RNA in situ) PMID:21267068
- Gng12: (TS23, RNA in situ)
- Atf3: (TS28, knock-in reporter) PMID:24194600; (TS23, RNA in situ); 1 more
- Tprg1l (transformation related protein 63 regulated 1 like): (TS28, RT-PCR) PMID:18256694
- Morc2a: (TS28, knock-in reporter) PMID:24194600; (TS28, western) PMID:29329290
- Mpzl1: (TS28, RT-PCR) PMID:17440960; (TS28, knock-in reporter) PMID:24194600
- Tpr: (TS23, RNA in situ) PMID:21267068
- Nhlh1: (TS23, RNA in situ)
- Stat5b: (TS23, RNA in situ); (TS28, RT-PCR)
- Commd7: (TS28, northern) PMID:12801642
- Nipal3: (TS28, northern) PMID:19738379
- Cecr2: (TS28, western) PMID:33354716
- Alg14: (TS28, knock-in reporter) PMID:24194600
- Hoxa4: (TS28, northern) PMID:2563568; (TS28, northern) PMID:2441396
- Bcl2l12: (TS28, knock-in reporter) PMID:24194600
- Nmt1: (TS28, northern) PMID:15753093
- Dok7: (TS28, northern) PMID:9032278
- Csrp1: (TS21, RNA in situ); (TS23, RNA in situ)
- Rad21: (TS28, RT-PCR)
- Pax1: (TS23, RNA in situ)
- Sumf1: (TS28, knock-in reporter) PMID:24194600
- St8sia4: (TS28, RT-PCR) PMID:10381338
- Nxf7: (TS28, RNA in situ) PMID:23675524; (TS28, RT-PCR) PMID:23675524; 1 more
- P2rx6: (TS28, knock-in reporter) PMID:24194600
- Smurf2: (TS23, RNA in situ); (TS28, knock-in reporter) PMID:24194600
- Bmp8a: (TS28, RT-PCR)
- Nos3 (nitric oxide synthase 3, endothelial cell): (TS28, RT-PCR)
- Zfp275: (TS28, RT-PCR) PMID:8828036; (TS23, RNA in situ)
- Prdx3: (TS28, RT-PCR)
- Rp9: (TS28, knock-in reporter) PMID:24194600
- Mir181c: (TS28, RT-PCR) PMID:17597072
- C2cd2: (TS22, RNA in situ) PMID:12466854
- Tmco5a: (TS28, knock-in reporter) PMID:24194600
- Rapsn: (TS28, knock-in reporter) PMID:24194600
- Slx: (TS24, RT-PCR) PMID:17475928; (TS26, RT-PCR) PMID:17475928; 5 more
- Odf2 (outer dense fiber of sperm tails 2): (TS28, northern) PMID:17078042; (TS28, RT-PCR) PMID:17078042
- Snap47 (synaptosomal-associated protein, 47): (TS28, northern) PMID:16621800; (TS28, western) PMID:16621800
- Phf23: (TS23, RNA in situ)
- Smad3: (TS23, RNA in situ) PMID:11231077; (TS23, RNA in situ)
- Pomt1: (TS28, RT-PCR) PMID:18490429; (TS28, northern) PMID:15383666
- Nav1 (neuron navigator 1): (TS28, RT-PCR) PMID:24982181
- Spdye4a: (TS28, RT-PCR) PMID:15611625; (TS28, northern) PMID:15611625
- Nfe2: (TS23, RNA in situ) PMID:21267068; (TS23, RNA in situ)
- Stag3: (TS28, knock-in reporter) PMID:24194600
- Fzd4: (TS28, knock-in reporter) PMID:24194600
- Rpl7l1: (TS28, knock-in reporter) PMID:24194600
- Rab11fip5: (TS28, knock-in reporter) PMID:24194600
- Omp: (TS28, RT-PCR)
- Dnajc5g: (TS28, knock-in reporter) PMID:24194600
- Shf: (TS28, knock-in reporter) PMID:24194600
- Cybb: (TS28, RT-PCR)
- Fstl3: (TS28, knock-in reporter) PMID:24194600
- Adam11: (TS28, knock-in reporter) PMID:24194600
- Tmem97: (TS28, knock-in reporter) PMID:24194600
- Zmynd19: (TS23, RNA in situ)
- Zbtb33: (TS23, RNA in situ)
- Ggn: (TS28, RT-PCR) PMID:23451117
- Rgp1: (TS28, knock-in reporter) PMID:24194600
- Dnttip1: (TS28, knock-in reporter) PMID:24194600
- Cacna2d1: (TS23, RT-PCR) PMID:32274496; (TS20, RT-PCR) PMID:32274496; 2 more
- Trp53: (TS28, knock-in reporter) PMID:24194600; (TS24, western) PMID:10694747; 10 more
- Ska2: (TS28, knock-in reporter) PMID:24194600
- Helt: (TS28, RT-PCR) PMID:14764602
- Zscan10: (TS28, RT-PCR) PMID:17628018; (TS28, RT-PCR) PMID:16971461; 1 more
- Btbd8: (TS28, RT-PCR) PMID:29262337
- Cdkn2c: (TS28, western) PMID:9244355; (TS28, northern) PMID:10498883; 1 more
- Chuk: (TS28, RT-PCR); (TS28, RT-PCR) PMID:19703589
- Crxos: (TS28, RT-PCR) PMID:19800316
- Ldb1 (LIM domain binding 1): (TS23, RNA in situ)
- Coro7: (TS28, western) PMID:15327992; (TS28, northern) PMID:15327992
- Prlr: (TS23, RNA in situ) PMID:21267068; (TS28, RT-PCR)
- Ccnd1: (TS24, RT-PCR) PMID:28107452; (TS28, northern) PMID:7537638; 2 more
- Pygo1: (TS23, RNA in situ)
- Nle1: (TS28, RT-PCR) PMID:12383505; (TS28, northern) PMID:16611995
- Sfn: (TS28, RT-PCR) PMID:21574244
- Hsf2: (TS23, RNA in situ); (TS28, knock-in reporter) PMID:24194600; 1 more
- Rreb1: (TS23, RNA in situ)
- Slc25a31: (TS23, RNA in situ) PMID:21267068; (TS28, RT-PCR) PMID:25031318
- Numb: (TS23, RNA in situ); (TS28, western) PMID:10551880
- Chek1: (TS20, RNA in situ) PMID:17290426; (TS23, RNA in situ) PMID:17290426; 4 more
- Snapc5: (TS23, RNA in situ)
- Clcn3: (TS28, knock-in reporter) PMID:24194600; (TS28, northern) PMID:7665160
- Gga1: (TS28, knock-in reporter) PMID:24194600
- Trim6: (TS23, RNA in situ)
- Zic2: (TS23, RNA in situ)
- Hey1: (TS28, RNA in situ) PMID:14648848; (TS28, northern) PMID:10860664
- Tfpi: (TS28, northern) PMID:9974373
- Rasd1: (TS28, knock-in reporter) PMID:24194600
- Zxdc: (TS23, RNA in situ)
- 2610021A01Rik: (TS23, RNA in situ)
- Naa15: (TS28, northern) PMID:11297529; (TS28, RT-PCR) PMID:34355692
- 4930581F22Rik: (TS23, RT-PCR) PMID:24048575; (TS28, RT-PCR) PMID:24048575; 2 more
- Psmc4: (TS26, northern) PMID:12051830; (TS28, northern) PMID:12051830
- Mrps30: (TS28, RT-PCR) PMID:32987154
- Cimip7: (TS28, knock-in reporter) PMID:24194600
- Tiparp: (TS28, knock-in reporter) PMID:24194600
- Mrpl46: (TS28, RT-PCR) PMID:32987154
- Slc25a24: (TS28, knock-in reporter) PMID:24194600
- Grhl2 (grainyhead like transcription factor 2): (TS23, RNA in situ)
- Chst2: (TS28, northern) PMID:10435581; (TS28, northern) PMID:9712885
- 1700013H16Rik: (TS28, western) PMID:23810942; (TS28, western) PMID:21451147; 4 more
- Sprr2d: (TS20, RNA in situ) PMID:19301398; (TS20, RT-PCR) PMID:19864314
- Pcp4l1: (TS28, knock-in reporter) PMID:24194600
- Clps: (TS28, knock-in reporter) PMID:24194600
- Prrx1: (TS28, northern) PMID:1383943
- Ghrh: (TS28, knock-in reporter) PMID:24194600; (TS28, RT-PCR)
- Ccl8: (TS28, knock-in reporter) PMID:24194600; (TS23, RNA in situ)
- Catsperg2: (TS28, RT-PCR) PMID:19516020
- F2rl1: (TS28, RT-PCR) PMID:20152175; (TS28, knock-in reporter) PMID:24194600
- BC049716: (TS20, RT-PCR) PMID:24048575; (TS28, RT-PCR) PMID:24048575; 2 more
- Invs: (TS28, northern) PMID:9771707; (TS28, northern) PMID:9744276
- Cmklr2: (TS28, RT-PCR) PMID:24589776; (TS28, knock-in reporter) PMID:24194600; 1 more
- Cfap410: (TS28, RT-PCR) PMID:12466854; (TS22, RNA in situ) PMID:12466854
- Ubd: (TS28, knock-in reporter) PMID:24194600
- Cep57l1: (TS28, knock-in reporter) PMID:24194600
- Nfatc3: (TS28, knock-in reporter) PMID:24194600; (TS23, RNA in situ)
- Zfp623: (TS20, RNA in situ)
- Hoxa1: (TS23, RNA in situ); (TS28, northern) PMID:2891503
- Efnb1: (TS23, RNA in situ); (TS28, northern) PMID:7649373
- Tgfbrap1: (TS28, western) PMID:20961651; (TS28, northern) PMID:20961651
- Cdkn2a: (TS28, RT-PCR) PMID:15459098; (TS28, RT-PCR) PMID:9244355; 4 more
- Ift38: (TS28, RT-PCR) PMID:23351563
- Cops7a: (TS28, knock-in reporter) PMID:24194600
- Xrcc1: (TS28, RT-PCR)
- Ino80: (TS28, northern) PMID:26975355
- Srprb: (TS28, knock-in reporter) PMID:24194600
- Wt1: (TS28, northern) PMID:8382938; (TS28, northern) PMID:1671709; 25 more
- Sgo1 (shugoshin 1): (TS28, immunohistochemistry) PMID:28748208; (TS28, western) PMID:28748208
- Atp5po: (TS22, RNA in situ) PMID:12466854; (TS28, RT-PCR) PMID:12466854; 1 more
- Nmu: (TS28, knock-in reporter) PMID:24194600
- Epha4: (TS21, RNA in situ) PMID:19334288; (TS21, RNA in situ)
- Arid4a: (TS21, RT-PCR) PMID:25142465
- Trbv14: (TS28, RT-PCR)
- Mdm2: (TS22, RNA in situ) PMID:9651526; (TS20, RNA in situ) PMID:9651526; 5 more
- Ankib1: (TS28, knock-in reporter) PMID:24194600
- Pak3: (TS28, northern) PMID:10352232; (TS20, RT-PCR) PMID:19864314; 1 more
- Kpna7: (TS28, RT-PCR) PMID:26399853
- Rrp15: (TS28, RNA in situ) PMID:17163456
- Sephs2: (TS28, northern) PMID:8986768
- Syne2 (spectrin repeat containing, nuclear envelope 2): (TS28, RT-PCR) PMID:22826121
- Kcnab2: (TS28, RT-PCR)
- Chrm4: (TS28, knock-in reporter) PMID:24194600
- Gba1: (TS28, northern) PMID:11749048
- Sdc1: (TS22, immunohistochemistry) PMID:7867507
- Crat: (TS23, RNA in situ)
- Mef2b: (TS28, northern) PMID:9443808; (TS23, RNA in situ); 2 more
- Prkab1: (TS28, knock-in reporter) PMID:24194600
- Efemp2: (TS28, RT-PCR); (TS28, knock-in reporter); 1 more
- Ndufv3: (TS28, RT-PCR) PMID:12466854; (TS22, RNA in situ) PMID:12466854
- Stk33: (TS28, northern) PMID:16176263; (TS28, immunohistochemistry) PMID:16176263; 2 more
- Smyd2: (TS28, northern) PMID:16805913
- Ankrd40: (TS23, RNA in situ)
- Adamts19: (TS22, RT-PCR) PMID:12617826; (TS22, RT-PCR) PMID:15533830; 9 more
- Jade3: (TS23, RNA in situ)
- Muc17: (TS23, RNA in situ)
- Cbx5: (TS28, immunohistochemistry) PMID:29848638
- Arf2: (TS28, knock-in reporter) PMID:24194600
- Pax7: (TS23, RNA in situ); (TS28, knock-in reporter) PMID:24194600
- Slc52a3: (TS28, western) PMID:26976849; (TS28, knock-in reporter) PMID:26976849; 1 more
- Derl3 (Der1-like domain family, member 3): (TS28, northern) PMID:11422294
- Rpa1 (replication protein A1): (TS28, knock-in reporter) PMID:24194600
- Ybx1: (TS28, western) PMID:16954378; (TS28, RT-PCR) PMID:9883581; 1 more
- Hnf4a: (TS28, RT-PCR) PMID:24982181
- Cbfa2t3: (TS28, northern) PMID:10022820; (TS23, RNA in situ)
- Cox5b: (TS28, knock-in reporter) PMID:24194600
- Mybl1: (TS28, northern) PMID:7813437; (TS23, RNA in situ) PMID:8808690; 4 more
- Cited4: (TS28, northern) PMID:12504852; (TS28, knock-in reporter) PMID:24194600
- Pms1: (TS28, northern) PMID:9500552; (TS23, RNA in situ)
- AY036118: (TS28, RT-PCR) PMID:11740862
- Tns2: (TS23, RNA in situ)
- Zrsr2-ps1: (TS23, RNA in situ) PMID:21267068
- Prss8: (TS28, knock-in reporter) PMID:24194600; (TS28, RT-PCR) PMID:20152175
- Ptgds: (TS26, northern) PMID:12051830; (TS28, northern) PMID:12051830; 11 more
- Zscan2: (TS23, RNA in situ)
- Usp40: (TS28, RT-PCR) PMID:28148530
- Zhx1: (TS23, RNA in situ)
- Cdc7: (TS28, northern) PMID:9722556; (TS28, western) PMID:9722556
- Malat1: (TS28, northern) PMID:17270048
- Kif2c: (TS28, knock-in reporter) PMID:24194600; (TS23, RNA in situ) PMID:21267068
- Coq2 (coenzyme Q2 4-hydroxybenzoate polyprenyltransferase): (TS28, knock-in reporter) PMID:24194600
- Snrpn: (TS23, RNA in situ) PMID:21267068
- Kctd12: (TS28, northern) PMID:15357420
- Gtsf2: (TS27, RT-PCR) PMID:26930067; (TS25, RT-PCR) PMID:26930067; 5 more
- Prdx5: (TS23, RNA in situ); (TS28, northern) PMID:10753630
- Gprc5b: (TS28, RT-PCR) PMID:15677768; (TS23, RNA in situ); 1 more
- Ncoa5: (TS28, knock-in reporter) PMID:24194600
- Ppm1a: (TS28, knock-in reporter) PMID:24194600; (TS23, RNA in situ) PMID:21267068; 1 more
- Gpcpd1: (TS28, northern) PMID:9155731
- Syngr1: (TS23, RNA in situ); (TS28, northern) PMID:9760194
- Yod1 (YOD1 deubiquitinase): (TS28, knock-in reporter) PMID:24194600
- Acsbg1: (TS28, northern) PMID:14516277; (TS28, RT-PCR) PMID:14516277; 1 more
- Zfp712: (TS23, RNA in situ)
- Rhbdl1: (TS28, knock-in reporter) PMID:24194600
- Eya1: (TS28, knock-in reporter) PMID:24194600
- Creb3l3: (TS23, RNA in situ)
- Abcg1: (TS28, RT-PCR)
- Hgs: (TS28, northern) PMID:7565774
- Sema4f: (TS23, RNA in situ)
- Ino80d: (TS28, knock-in reporter) PMID:24194600
- Ptpn20: (TS28, knock-in reporter) PMID:24194600
- Igf2: (TS22, RT-PCR) PMID:20168089; (TS28, RT-PCR)
- B3gnt7: (TS28, knock-in reporter) PMID:24194600
- Als2 (alsin Rho guanine nucleotide exchange factor): (TS28, western) PMID:18558633; (TS28, western) PMID:15686953
- Gart: (TS28, RT-PCR) PMID:12466854; (TS22, RNA in situ) PMID:12466854
- Ccr7: (TS28, RT-PCR)
- Etl4: (TS28, northern) PMID:26678520; (TS28, northern) PMID:16204209; 1 more
- Synj2: (TS28, RT-PCR) PMID:9442075
- Kmt5b: (TS23, RNA in situ); (TS28, northern) PMID:18676810
- Gnai1: (TS28, knock-in reporter) PMID:24194600
- Rsph1: (TS28, RT-PCR) PMID:12466854; (TS28, knock-in reporter) PMID:24194600
- Apoe: (TS28, RT-PCR); (TS28, RT-PCR) PMID:15265030
- Cfap65: (TS28, RT-PCR) PMID:29329290
- Vezt: (TS28, western) PMID:17452094; (TS28, knock-in reporter) PMID:24194600
- Htr3a: (TS28, RT-PCR)
- Mrps11: (TS28, RT-PCR) PMID:32987154
- Abhd4 (abhydrolase domain containing 4): (TS23, RNA in situ)
- Sncg: (TS28, RT-PCR) PMID:18424589
- Dnmt3a (DNA methyltransferase 3A): (TS20, RT-PCR) PMID:15739230; (TS26, RT-PCR) PMID:15567719; 17 more
- Hsph1: (TS28, RT-PCR)
- Dgcr8 (DGCR8, microprocessor complex subunit): (TS28, northern) PMID:12705904; (TS28, RT-PCR) PMID:14614146
- Slc37a4: (TS28, northern) PMID:9822626
- Rnft2: (TS28, knock-in reporter) PMID:24194600
- Krt42: (TS28, northern) PMID:12787504
- Ercc6: (TS23, RNA in situ)
- Gm15756: (TS20, RT-PCR) PMID:24048575; (TS23, RT-PCR) PMID:24048575; 2 more
- Lcor: (TS23, RNA in situ)
- Bmp5: (TS20, RT-PCR) PMID:19864314; (TS20, RT-PCR) PMID:20969841
- Meox1: (TS23, RNA in situ)
- Fabp1: (TS28, knock-in reporter) PMID:24194600
- Smn1 (survival motor neuron 1): (TS28, RT-PCR) PMID:9434164; (TS28, northern) PMID:9070939; 2 more
- Prkcd: (TS28, RT-PCR)
- Psmc2: (TS20, RNA in situ)
- Asz1: (TS23, RNA in situ)
- Micu1: (TS28, knock-in reporter) PMID:24194600
- Ranbp10 (RAN binding protein 10): (TS28, knock-in reporter) PMID:24194600
- Ift122 (intraflagellar transport 122): (TS23, RNA in situ) PMID:21267068
- Dnah7a: (TS28, western) PMID:24421334
- Leprotl1: (TS28, knock-in reporter) PMID:24194600
- Slc2a1: (TS28, RT-PCR); (TS28, RT-PCR) PMID:21574244
- Ucp1: (TS28, knock-in reporter) PMID:24194600
- Cldn12: (TS21, immunohistochemistry) PMID:28760667; (TS28, knock-in reporter) PMID:24194600
- Tbc1d2b: (TS23, RNA in situ)
- Mapre1: (TS28, RT-PCR)
- Tnfrsf23: (TS28, northern) PMID:12102730
- Chrnb4: (TS23, RNA in situ)
- Prok2 (prokineticin 2): (TS28, RT-PCR) PMID:12746324
- Kif1b: (TS28, knock-in reporter) PMID:24194600
- Wdr45: (TS28, western) PMID:34799629
- Fbxo2: (TS28, northern) PMID:12939278
- Gmnc: (TS28, RT-PCR) PMID:24982181
- Syne4: (TS28, RT-PCR) PMID:22826121
- Scx: (TS23, RNA in situ)
- Adss2: (TS28, knock-in reporter) PMID:24194600
- Polr1a: (TS28, knock-in reporter) PMID:24194600
- Sox17: (TS23, RNA in situ); (TS21, RNA in situ)
- Sap18: (TS23, RNA in situ)
- F8: (TS28, RT-PCR)
- Neurod6: (TS23, RNA in situ)
- Set: (TS28, northern) PMID:1630450
- Tead2: (TS28, northern) PMID:11024178; (TS28, northern) PMID:9169843; 3 more
- Nedd4: (TS28, knock-in reporter) PMID:24194600
- Tnfsf10 (tumor necrosis factor (ligand) superfamily, member 10): (TS28, knock-in reporter) PMID:24194600
- Bace2: (TS20, RT-PCR) PMID:22844512; (TS28, RT-PCR) PMID:12466854; 1 more
- Raf1: (TS23, RNA in situ); (TS28, northern) PMID:1690378; 2 more
- F2r: (TS28, northern) PMID:15457341
- Pla2g12a: (TS28, RT-PCR) PMID:11278438
- Nf1: (TS28, RT-PCR) PMID:28934393; (TS28, RT-PCR)
- Calcb: (TS28, knock-in reporter) PMID:24194600; (TS28, RT-PCR) PMID:19062206
- Ndufb11: (TS28, northern) PMID:16962385
- Racgap1: (TS28, northern) PMID:11287179
- Cyp51: (TS26, immunohistochemistry) PMID:19793088; (TS20, RNA in situ); 3 more
- Vbp1: (TS28, northern) PMID:9931330
- Nxf3: (TS28, RT-PCR) PMID:23675524
- Gucy2g: (TS28, RT-PCR) PMID:14713286; (TS28, northern) PMID:14713286
- Spi15: (TS28, northern) PMID:9182575
- Pmpcb: (TS28, knock-in reporter) PMID:24194600
- Cyp27b1: (TS28, RT-PCR) PMID:12745259
- Zfp9: (TS23, RNA in situ)
- Etv3: (TS23, RNA in situ)
- Rsl1d1: (TS28, northern) PMID:17158916
- Tac4: (TS28, RT-PCR) PMID:12383518
- Dmrta1: (TS27, RT-PCR) PMID:33707608; (TS23, RNA in situ); 6 more
- Cbr1: (TS22, RNA in situ) PMID:12466854; (TS28, RT-PCR) PMID:12466854
- Zfp773: (TS23, RNA in situ)
- Dgcr6: (TS28, northern) PMID:9605865; (TS28, RT-PCR) PMID:14614146
- B4galnt1: (TS28, northern) PMID:7558008
- Elfn1: (TS28, knock-in reporter) PMID:24194600
- Trpt1: (TS26, northern) PMID:12051830; (TS28, northern) PMID:12051830
- Ccna1: (TS28, northern) PMID:19520787
- Zpr1: (TS28, northern) PMID:8650580; (TS23, RNA in situ)
- Mki67: (TS20, immunohistochemistry) PMID:33929507; (TS21, immunohistochemistry) PMID:33929507; 7 more
- Nckap1 (NCK-associated protein 1): (TS28, RT-PCR) PMID:19015308
- Klf1: (TS23, RNA in situ); (TS28, northern) PMID:7565748
- Col9a2: (TS28, knock-in reporter) PMID:24194600; (TS21, RT-PCR) PMID:12606408
- Rarb: (TS28, northern) PMID:10100049; (TS28, RNase protection) PMID:8388780
- Wnt7a: (TS28, RT-PCR)
- Npr3: (TS28, knock-in reporter) PMID:24194600
- Magoh: (TS28, RT-PCR) PMID:16009965
- Bspry (B-box and SPRY domain containing): (TS23, RNA in situ)
- Mogs: (TS28, knock-in reporter) PMID:24194600
- Il24: (TS28, knock-in reporter) PMID:24194600
- Atp10a: (TS28, northern) PMID:11015572
- Map4k3: (TS23, RNA in situ)
- Anapc4: (TS28, knock-in reporter) PMID:24194600
- Agbl1: (TS28, RT-PCR) PMID:16952463
- Stx3: (TS28, knock-in reporter) PMID:24194600
- Atp7a: (TS28, northern) PMID:8082762
- Setd4: (TS22, RNA in situ) PMID:12466854; (TS28, RT-PCR) PMID:12466854
- Gramd1c: (TS28, knock-in reporter) PMID:24194600
- Fabp6: (TS28, RT-PCR)
- Slc25a21: (TS28, RT-PCR) PMID:19825180
- Dazap2: (TS28, northern) PMID:14530442
- Mylip (myosin regulatory light chain interacting protein): (TS28, knock-in reporter) PMID:24194600
- Krt9: (TS28, knock-in reporter) PMID:24194600
- Bbs4: (TS28, knock-in reporter) PMID:24194600
- Uchl3: (TS28, northern) PMID:11829485; (TS28, northern) PMID:10713173
- Ceacam10: (TS28, northern) PMID:10985962
- Telo2: (TS28, RT-PCR) PMID:18160036
- Lix1l: (TS21, RNA in situ)
- Ajuba: (TS23, RNA in situ)
- Gpsm1: (TS28, knock-in reporter) PMID:24194600
- Nos2: (TS28, RT-PCR)
- Tab3: (TS28, RT-PCR) PMID:17431699
- Gpr34: (TS28, RT-PCR) PMID:16338117
- Trim33: (TS23, RNA in situ)
- Mturn: (TS28, knock-in reporter) PMID:24194600
- Ch25h: (TS28, knock-in reporter) PMID:24194600
- Igbp1b: (TS23, RNA in situ)
- Dmrtb1: (TS27, RT-PCR) PMID:33707608; (TS28, RT-PCR) PMID:12609607; 1 more
- Lztr1: (TS23, RNA in situ)
- Chct1: (TS28, knock-in reporter) PMID:24194600
- Adam21: (TS28, RT-PCR)
- Dhx30: (TS28, knock-in reporter) PMID:24194600
- Plcd4: (TS28, knock-in reporter) PMID:24194600
- Mrpl16: (TS28, RT-PCR) PMID:32987154
- Egf: (TS28, RT-PCR)
- Sostdc1: (TS20, RT-PCR) PMID:12617826; (TS20, RT-PCR) PMID:15533830; 10 more
- Tor1aip1: (TS28, knock-in reporter) PMID:24194600
- Zfp454: (TS23, RNA in situ)
- Prl7b1: (TS28, knock-in reporter) PMID:24194600
- Stx2 (syntaxin 2): (TS28, knock-in reporter) PMID:24194600
- Limch1: (TS28, knock-in reporter) PMID:24194600
- Prdm5: (TS23, RNA in situ)
- Dpm2: (TS28, knock-in reporter) PMID:24194600
- Slitrk6 (SLIT and NTRK-like family, member 6): (TS28, northern) PMID:14550773
- Exoc2: (TS23, RNA in situ)
- Dab2: (TS28, northern) PMID:10340473
- Nsg1: (TS28, knock-in reporter) PMID:24194600
- Zfp473: (TS23, RNA in situ)
- Ext1 (exostosin glycosyltransferase 1): (TS28, northern) PMID:9703997
- Nfya (nuclear transcription factor-Y alpha): (TS23, RNA in situ); (TS28, western) PMID:8157699
- Eif3f: (TS23, RNA in situ)
- Art1: (TS28, RT-PCR)
- Dcc (DCC netrin 1 receptor): (TS28, RNase protection) PMID:8570174
- Serpinf1: (TS28, knock-in reporter) PMID:24194600
- Rbbp4: (TS28, RNase protection) PMID:7503932
- Plcg1: (TS28, RT-PCR)
- Pitpnm1: (TS28, northern) PMID:9245688
- Fscb: (TS28, western) PMID:17855365; (TS28, northern) PMID:17855365
- Alas2: (TS28, RT-PCR)
- Hsd17b7: (TS23, RNA in situ) PMID:21267068
- Scn4a: (TS28, knock-in reporter) PMID:24194600
- Mrpl52: (TS28, RT-PCR) PMID:32987154
- Moxd1: (TS28, knock-in reporter) PMID:24194600
- Cnot6: (TS28, RT-PCR) PMID:30478191; (TS28, western) PMID:21741365
- Slc4a3: (TS28, RT-PCR) PMID:26110920
- Ccnb1: (TS28, RT-PCR); (TS28, knock-in reporter) PMID:24194600; 1 more
- Slc17a4: (TS28, RT-PCR) PMID:24506885
- Stat5a: (TS28, RT-PCR); (TS23, RNA in situ)
- Nup62: (TS28, knock-in reporter) PMID:24194600
- Cdan1: (TS28, knock-in reporter) PMID:24194600
- Pole3: (TS23, RNA in situ)
- Septin2: (TS28, RT-PCR) PMID:22575789
- Gstm4: (TS23, RNA in situ) PMID:21267068; (TS28, knock-in reporter) PMID:24194600
- Myh1: (TS28, knock-in reporter) PMID:24194600
- Grk2: (TS23, RNA in situ); (TS28, northern) PMID:10506199
- Lmo4: (TS28, western) PMID:15805422; (TS23, RNA in situ)
- Mov10 (Mov10 RISC complex RNA helicase): (TS28, immunohistochemistry) PMID:28662698
- Otud4: (TS28, knock-in reporter) PMID:24194600
- Arl4a: (TS28, northern) PMID:10980193
- Usp9y: (TS28, RT-PCR) PMID:12023983; (TS28, RT-PCR) PMID:23861879; 2 more
- Tslp: (TS28, knock-in reporter) PMID:24194600
- Kdm6a (lysine (K)-specific demethylase 6A): (TS21, RT-PCR) PMID:9499428
- Veph1: (TS28, RT-PCR) PMID:15388229
- Pax2: (TS28, RNase protection) PMID:8517925
- Terb1: (TS28, RT-PCR) PMID:24413433; (TS28, western) PMID:24413433; 1 more
- Mrpl1: (TS28, RT-PCR) PMID:32987154
- Hook3: (TS23, RNA in situ)
- Cited2: (TS23, RNA in situ)
- Alyref: (TS28, northern) PMID:9119228
- Dpm3: (TS28, knock-in reporter) PMID:24194600
- Pacsin2 (protein kinase C and casein kinase substrate in neurons 2): (TS28, knock-in reporter) PMID:24194600
- Bcl2: (TS23, RNA in situ); (TS28, RT-PCR) PMID:24982181; 1 more
- Ostn: (TS28, RT-PCR) PMID:14523025
- H3f3a: (TS28, northern) PMID:9174168; (TS28, northern) PMID:9415489; 4 more
- Iho1: (TS28, knock-in reporter) PMID:24194600
- Setd6: (TS28, knock-in reporter) PMID:24194600
- Bex4: (TS21, RT-PCR) PMID:25143383; (TS28, RT-PCR) PMID:25143383

Identifier: EMAPA:17972
Parent terms: is a gonad; is a organ; is a male reproductive gland or organ; part of male reproductive system
Child terms with annotated genes: mediastinum testis (3); rete testis (27); seminiferous cord (806); interstitium of the testis (307); tunica albuginea of testis (18); primary sex cord (928); developing vasculature of testis (56); vasculature of testis (26); seminiferous tubule (775); testis cortical region (7); testis medullary region (6); testis mesenchyme (48); testis epithelium (83)
